Organism: Danio rerio
Source: ZFIN single-gene phenotypes, by affected structure or process
Aspect: biological process

Genes whose perturbation gives this phenotype (2):
- gata1a (GATA binding protein 1a): (increased occurrence) gata1a<m651/m651> ZDB-PUB-091023-68; (increased occurrence) gata1a<hg2/+>; gata1a<m651/+> ZDB-PUB-091023-68
- spi1b (Spi-1 proto-oncogene b): (disrupted) WT + MO3-spi1b ZDB-PUB-071118-10; (disrupted) spi1b<hkz4/hkz4> ZDB-PUB-120412-13

Further genes annotated to more specific terms (5):
- eif2b3 (eukaryotic translation initiation factor 2B subunit gamma)
- lamtor4 (late endosomal/lysosomal adaptor, MAPK and MTOR activator 4)
- nlrc3l (NLR family, CARD domain containing 3-like)
- rraga (Ras-related GTP binding A)
- slc7a7 (solute carrier family 7 member 7)

Phenotype: macrophage differentiation
The process in which a relatively unspecialized monocyte acquires the specialized features of a macrophage.
Identifier: GO:0030225
Synonyms: macrophage cell differentiation
Parent terms: is a myeloid leukocyte differentiation; is a mononuclear cell differentiation
Child terms with annotated genes: microglia differentiation (6)
